Organism: Xenopus tropicalis
Source: Gene Ontology annotations
Aspect: molecular function
Evidence codes: IBA biological aspect of ancestor; IEA electronic annotation; ISS sequence or structural similarity

Genes annotated directly (2):
- aspa (aspartoacylase): enables, IEA; IBA
- pm20d1 (peptidase M20 domain containing 1): enables, ISS; IEA; IBA

Genes annotated directly: enables, IEA (6):
- acy3 (aminoacylase 3)
- btd (biotinidase)
- nit1 (nitrilase 1)
- ntaq1 (N-terminal glutamine amidase 1)
- vnn1 (vanin 1)
- vnn2 (vanin 2)

Further genes annotated to more specific terms (47):
pigl, faah.3, faah.2, acer1, gls, ngly1, hdac5, sirt5, hdac11, acy1, aspg, hdac4, nadsyn1, ntan1, hdac1, hdac6, afmid, LOC101735201, upb1, hdac3, amdhd2, nit2, acy1.3, acer2, pglyrp2,
pdf, asah1, LOC100486129, hdac10, faah, tgm2, acer3, pglyrp1, aga, gls2, hdac9, park7, pglyrp1l, asah2, cad, asrgl1, hdac8, hint3, LOC100494440, hdac7, hdac2, naaa

GO term: hydrolase activity, acting on carbon-nitrogen (but not peptide) bonds, in linear amides
Catalysis of the hydrolysis of any non-peptide carbon-nitrogen bond in a linear amide.
Identifier: GO:0016811
Parent terms: is a hydrolase activity, acting on carbon-nitrogen (but not peptide) bonds
Child terms with annotated genes: peptide-N4-(N-acetyl-beta-glucosaminyl)asparagine amidase activity (1); N-acetylglucosaminylphosphatidylinositol deacetylase activity (1); beta-ureidopropionase activity (1); N4-(beta-N-acetylglucosaminyl)-L-asparaginase activity (1); amidase activity (6); aminoacylase activity (5); arylformamidase activity (1); glutaminase activity (4); N-acetylglucosamine-6-phosphate deacetylase activity (1); N-acetylmuramoyl-L-alanine amidase activity (3); N-acylsphingosine amidohydrolase activity (7); fatty acid amide hydrolase activity (5); pantetheine hydrolase activity (1); protein-malonyllysine demalonylase activity (1); protein deglycase activity (1); peptide deformylase activity (1); adenosine 5'-monophosphoramidase activity (1); N-(long-chain-acyl)ethanolamine deacylase activity (1); biotinidase activity (1); omega-amidase activity (1); protein-glutamine glutaminase activity (1); protein-N-terminal glutamine amidohydrolase activity (1); deaminated glutathione amidase activity (1); histone deacetylase activity, hydrolytic mechanism (11); protein decrotonylase activity (2); protein de-2-hydroxyisobutyrylase activity (1); protein asparagine deamidase activity (2)
